Organism: Homo sapiens
Source: Enrichr library Rummagene transcription factors
Set type: gene sets mined from supplementary tables of open-access papers
Resource: https://rummagene.com/

Genes (731):
AARS1, ABCF1, ABCF2, ABCF2-H2BK1, ABLIM3, ACBD6, ACLY, ACP1, ACTB, ACTBL2, ACTC1, ACTN1, ACTN2, ACTN4, ADPGK, AFDN, AHCY, AHNAK, AHNAK2, AJUBA, ALDOA, ALYREF, AMOT, AMOTL1, AMOTL2,
AMPD2, ANKFY1, ANKRD52, ANXA1, ANXA2, ANXA2P2, ANXA6, AP3B1, AP3D1, ARF3, ARHGEF18, ARID5B, ARIH2, ARPC2, ATP6V1B2, ATXN2, B4GALT4, BCLAF1, BEND3, BNC1, BNC2, BTF3, C2CD5, C3, C4A,
C4B, C4B_2, C5, CALD1, CALM1, CAMK2B, CAMSAP2, CAP1, CAPN1, CAPN2, CAPRIN1, CAPZA1, CAPZA2, CAPZB, CAST, CAV1, CAVIN1, CBR3, CBX1, CC2D1A, CCDC124, CCT5, CCT6A, CCT8, CDH11,
CDH2, CDK5RAP3, CDKN2A, CDR2, CELF1, CENPC, CENPI, CETN3, CFL1, CHD4, CIT, CIZ1, CKAP2, CKAP4, CLIC1, CLTC, CMPK1, CNN1, CNN2, CNN3, CNOT1, CNOT12, CNTRL, COL12A1, COL18A1,
COLGALT1, COPA, COPB1, COPG1, CORO1B, CORO1C, CPNE1, CPNE3, CPSF6, CRIP2, CSDE1, CSE1L, CSRP1, CSRP2, CTNNA1, CTNNA2, CTNNB1, CTNND1, CTTN, CTTNBP2NL, CUL4A, CYFIP1, DARS1, DCAF7, DCTN1,
DDX1, DDX17, DDX20, DDX39B, DDX3X, DDX5, DDX6, DEK, DHX15, DHX16, DHX30, DHX57, DHX9, DIP2B, DLG5, DNAJA1, DNAJA2, DNAJB4, DNM1L, DNTTIP2, DOCK5, DPYSL2, DPYSL3, DRG1, DSTN,
DYNC1H1, DYNLL1, EBNA1BP2, EDF1, EEA1, EEF1A1, EEF1A1P5, EEF1B2, EEF1D, EEF1G, EEF2, EFTUD2, EIF2A, EIF2AK2, EIF2S1, EIF2S2, EIF2S3, EIF2S3B, EIF3A, EIF3B, EIF3C, EIF3CL, EIF3D, EIF3E, EIF3F,
EIF3G, EIF3H, EIF3I, EIF3L, EIF4A1, EIF4A2, EIF4A3, EIF4B, EIF4G1, EIF4G3, EIF4H, EIF5, EIF5A, EIF5AL1, EIF5B, EIF6, ELAVL1, EMD, EMG1, ENAH, ENO1, ENO3, EPRS1, ERBIN, ERC1,
ERP44, EWSR1, EZR, FAF2, FAM120A, FAM50A, FASN, FAU, FBL, FEN1, FERMT2, FHL1, FHL2, FILIP1L, FKBP15, FKBP1A, FKBP1C, FKBP3, FLNA, FLNB, FLNC, FMR1, FN1, FRMD6, FSCN1,
FUBP1, FUBP3, FUS, FXR1, FXR2, G3BP1, G3BP2, GANAB, GAPDH, GAPVD1, GART, GATAD2A, GATAD2B, GBE1, GCN1, GDI2, GEMIN5, GIT1, GNA12, GNAT3, GOLGA4, GOPC, GRB2, H1-0, H1-10,
H1-2, H1-4, H1-5, H2AC4, H2AC8, H2AZ1, H2BC11, H2BC13, HABP4, HACD3, HDAC1, HDLBP, HERC1, HLTF, HMGB1, HMGB2, HNRNPA0, HNRNPA1, HNRNPA1L2, HNRNPA1L3, HNRNPA2B1, HNRNPA3, HNRNPAB, HNRNPC, HNRNPCL1,
HNRNPCL2, HNRNPCL4, HNRNPD, HNRNPDL, HNRNPF, HNRNPH1, HNRNPH2, HNRNPH3, HNRNPK, HNRNPL, HNRNPM, HNRNPR, HNRNPU, HNRNPUL1, HNRNPUL2, HP1BP3, HRG, HRNR, HSF1, HSF2, HSP90AA1, HSP90AA4P, HSP90AB1, HSP90AB3P, HSPA1A,
HSPA1L, HSPA5, HSPA8, HSPB1, HSPH1, HYOU1, IARS1, IGF2BP2, IGF2BP3, IGLL1, IGLL5, IKZF2, ILF2, ILF3, ILK, INF2, INTS1, INTS3, IPO5, IQGAP1, ITGB1, ITGB6, JUP, KANK2, KHDRBS1,
KHSRP, KIF13B, KIF1C, KIF23, KIF2A, KIF5B, KIRREL1, KPNB1, KTN1, LARP4, LASP1, LATS2, LBR, LEMD2, LEMD3, LIG3, LIMA1, LIMD1, LIN7C, LMNA, LMNB1, LMNB2, LMO7, LNX2, LPP,
LRRC59, LSG1, LSM12, LSM14B, LUC7L2, MACF1, MACROH2A1, MAGED1, MAGI1, MAGI2, MAGOH, MAP4, MAPRE1, MATR3, MCM3, MCM5, MOV10, MPDZ, MSI2, MSN, MTA1, MTA2, MTCL1, MTHFD1, MYH10,
MYH11, MYH14, MYH9, MYL12A, MYL12B, MYL6, MYLK, MYO1C, MYO1E, NAA30, NACA, NAP1L1, NAT10, NCBP1, NCOA5, NCOR2, NDE1, NEK10, NEK7, NEMF, NF2, NME1, NMT1, NONO, NOSIP,
NPM1, NUCLEOLIN, NUDT21, NUMA1, PA2G4, PABPC1, PABPC3, PABPC4, PABPN1, PAFAH1B1, PAICS, PALLD, PALM2AKAP2, PALS1, PARD3, PARD3B, PARP1, PAWR, PC, PCBP1, PCBP2, PCM1, PCMT1, PDAP1, PDLIM1,
PDLIM5, PDLIM7, PDS5A, PDZD11, PFKL, PFN1, PHGDH, PHLDB2, PKM, PKP2, PKP4, PLEC, PLEKHA5, PLEKHA7, PLS3, PNN, POLA2, POLR2A, PPFIA1, PPIA, PPIE, PPME1, PPP1CA, PPP1R12A, PPP2CB,
PPP2R1A, PPP2R2A, PRDX2, PRDX4, PRDX5, PRDX6, PRKAR1A, PRKCA, PRKCI, PRKDC, PRMT1, PRP4K, PRPF19, PRPF40A, PRPF8, PRRC2C, PRSS1, PRSS2, PRSS3, PRSS3P2, PSMC3, PSPC1, PTBP1, PTBP2, PTPN14,
PTPN23, PTPRF, PURA, PXN, RAB10, RAB15, RAB33B, RAB35, RAB5A, RAB6A, RAB6C, RAB6D, RACK1, RAI14, RALY, RALYL, RAN, RANBP1, RASSF8, RBBP4, RBBP7, RBCK1, RBM10, RBM14, RBM14-RBM4,
RBM28, RBM3, RBM39, RBM4B, RBMX, RICTOR, RNF214, RNF31, RNGTT, RNH1, RNPS1, ROCK2, RPA1, RPL10A, RPL11, RPL12, RPL13, RPL13A, RPL14, RPL15, RPL17, RPL18, RPL18A, RPL19, RPL21,
RPL22, RPL23, RPL23A, RPL24, RPL26, RPL26L1, RPL27, RPL27A, RPL28, RPL29, RPL3, RPL31, RPL32, RPL34, RPL35A, RPL36, RPL37A, RPL37AP8, RPL38, RPL4, RPL5, RPL6, RPL7, RPL7A, RPL8,
RPL9, RPN1, RPS10, RPS11, RPS13, RPS14, RPS15A, RPS16, RPS18, RPS19, RPS2, RPS20, RPS21, RPS23, RPS24, RPS25, RPS26, RPS26P11, RPS27, RPS27L, RPS28, RPS3, RPS3A, RPS4X, RPS6,
RPS7, RPS8, RPS9, RPSA, RPSA2, RRBP1, RRM1, RSL1D1, RTCB, RTRAF, RUVBL1, S100A11, SAFB, SAMD4A, SBDS, SEC22B, SEC23A, SEPTIN11, SEPTIN7, SERBP1, SERPINH1, SF1, SF3B1, SF3B3, SFN,
SFPQ, SIPA1L3, SLC9A6, SLK, SMC2, SMC4, SMCHD1, SMU1, SND1, SNRNP200, SNRNP70, SNRPD1, SNRPD2, SNRPD3, SPAG5, SPATS2L, SPECC1, SPTAN1, SPTBN1, SRP14, SRP68, SRRM2, SRRT, SRSF1, SRSF10,
SRSF2, SRSF3, SRSF6, SRSF7, SRSF9, SSRP1, STAT1, STAU1, STIP1, STK3, STK4, STMN1, STRAP, STRN3, STRN4, STT3A, SUB1, SUMO2, SUN2, SUPT16H, SUPT5H, SYNCRIP, SYNE2, TAGLN, TAGLN2,
TARDBP, TBL1XR1, TGFB1I1, TIAL1, TJP1, TJP2, TLE4, TLN1, TMEM214, TMPO, TNC, TNIK, TNPO3, TOP1, TOP2A, TOR1AIP1, TP53BP2, TPM1, TPM2, TPM3, TPM4, TRA2A, TRA2B, TRAP1, TRIM25,
TRIM26, TRIM28, TRIO, TRIP13, TRIP6, TSLIG3A, TSLIG3B, TUBA1B, TUBB, TUBB2A, TUBB3, TUBB4A, TUBB4B, TUBB6, TWF1, TWF2, U2AF2, UACA, UBAP2L, UBASH3B, UBR2, UCHL1, UPF1, USP10, USP9X,
UTRN, VBP1, VCL, VIM, VPS26C, WASHC4, WDR1, XPO1, XRCC5, XRCC6, XRN2, YAP1, YBX1, YTHDF2, YTHDF3, YWHAB, YWHAE, YWHAQ, YWHAZ, ZC3H15, ZC3H18, ZC3H7A, ZC3H7B, ZC3HAV1, ZEB2,
ZFR, ZFYVE16, ZFYVE19, ZNF622, ZNFX1, ZYX

Gene list: PMC9464213-41467 2022 33063 MOESM11 ESM.xlsx-BNC2 Replicate2 Proteins-Gene Name BNC2
Study: PMC9464213
